ETV4 (ETS variant transcription factor 4)
Homo sapiens, ChEA3 tissue library, ovary

Content: genes co-expressed with the factor in samples of this tissue

Co-expressed genes (300):
CSF2RBP1, BTF3P4, SKIDA1, ALDH7A1P2, NKD2, GGN, SSX5, CHRM2, ZNF652, SPN, CAMK4, GDF1, ANOS2P, IGHVIV-44-1, TIRAP, NUS1P1, ABCB5, GZMM, MAX, HLX, JAKMIP3, RBM33, PF4, KXD1, RP11-29H23.6,
CACNA1H, DLGAP3, GRAP2, KIFC1, AXIN1, CSNK1G1, SLC25A42, LIMD2, PAX4, BAZ2A, RPL7L1P4, NLRP1, MNT, CH17-38B12.4, LDB3, ESS2, CHRNB1, TBC1D26, KRT72, SEPTIN5, MTND5P15, GSE1, KCNC4, CCDC32, ZBTB12BP,
LRRC74B, POM121, SHFL, TNFRSF21, CTD-2666L21.3, RP11-106M3.2, RP11-404F10.5, AP002414.1, MPEG1, NALF2, CCDC160, RP1-130L23.1, CD99P1, SLC22A20P, NOS1, ZNF446, CIB2, TNFRSF4, MMP9, RMND5B, CREB5, HBZP1, MANF, CTC-281F24.5, CSMD1,
PSKH1, PPEF1, RNF175, CD68, SLC25A2, LAMTOR5, RP11-638L3.2, TSSK6, IGLV1-51, ABHD15, BCL11B, RP11-512N21.1, KCNJ10, PLCB2, H2BP1, ERF, POM121C, ELAVL3, RUSF1, GHRL, CD22, PSMD10P3, H2BP2, HBA2, IGHA1,
EDARADD, SYT2, TMEM35A, USP26, TIFAB, RP11-12J10.3, AC009518.3, ZNF462, DND1P1, AGAP2, CERS1, CLN6, C1QL2, ADGRG5, CD72, TBX4, FAM86C1P, PRKD2, POMT1, RPL26P34, INKA1, DVL2, LDLRAD4, IRF2, PRR12,
IGLV10-67, GFI1, SEPTIN3, AC114755.7, ABL1, GRIA3, MEF2B, AC091813.2, NLRC3, PRKCB, GUCY2D, NHSL2, DUSP22, NR2F2, ZBTB45, RP11-146F11.2, ADRA2A, VEGFB, CTA-150C2.20, RNASE10, CLPTM1, TLE2, FCMR, SDHAP2, ARRB1,
CHCHD2P7, DYRK1A, FERMT3, RP11-90P16.1, GNG13, VPREB1, MINK1, SEPTIN1, RUNDC3B, RP11-719L21.1, GOLGA2, GGA2, CARMIL2, IZUMO4, TP53I11, RHOBTB2, TNIP3, CTD-2518G19.1, HBA1, GP1BA, RP11-142I2.1, ZNF346, CTBP1, CAPN13, CTXN1,
TRBC1, LILRA4, IRF8, EFHC2, CLSTN2, SNHG32, HNRNPCP6, PI4KAP1, GXYLT1P2, RNF166, MLYCD, RAB11B, CD7, MTMR1, NUTF2P3, NFATC1, RP11-259G18.1, SENP1, LMF1, OR1AB1P, FIZ1, SPNS3, TIGIT, TRPS1, GOLGA2P11,
POU2AF3, TMEM121, GRIP2, NAPSB, IGLL1, RP13-228J13.8, EHD2, AC003006.7, SLC2A11, CECR7, IKZF4, ARHGAP45, SELPLG, TERF1P5, TRAC, PIK3R6, RBM10, KLHL26, H3-4, PDK2, PYGM, SLC16A8, TMC8, BNC2, TAF1C,
ZAP70, ATP5MC2P3, VPS36, BAK1P2, RPS2P48, PTAFR, AC104532.2, AHCYP5, ERMARD, ZMIZ2, AL109923.1, GTF2H2, CDK15, GTF2F1, INSYN2A, CTD-3214H19.4, LIMD1, RP5-862P8.3, IGHD, CCL21, KCNG1, CBR1, B3GNT3, CD27, CH507-9B2.5,
GAS2L1, WDR90, DHFR2, TBC1D27P, INSM1, APBA3, CD37, CACTIN, CMTM8, NDUFS7, BLK, BAHCC1, SHISA5, ZNF358, SETD1A, PI4KAP2, CCDC28B, ZNF746, TMPRSS5, SCAF1, CXCR5, STAT5A, DEGS2, FAM163A, CTDSP1,
FBXL15, PHOSPHO1, GDF9, CAMTA2, AMIGO1, GMIP, RAB3IP, SNX20, RNH1, CH17-60O17.4, SLC35B3, IGLV5-48, TNFRSF13C, SLCO4C1, BCAR1, OTUD7A, RAB4B-EGLN2, BCRP4, RP11-1212A22.1, KRT73, ARRB2, SART1, TLE3, PEX16, PCDHB11
